# PMC3470785-NIHMS377161-supplement-3.pdf-318-C2orf10 ZNF804A

Organism: Homo sapiens
Source: Enrichr library Rummagene transcription factors
Set type: gene sets mined from supplementary tables of open-access papers
Resource: https://rummagene.com/

Genes (36):
AP3B2, ARL4A, ASH1L, CAPZA2, CCDC59, CCR1, CLEC11A, CRYBA1, CYP4X1, EIF4G3, ELMOD2, FAM241B, GIPC1, GUCY2C, GYPA, GYPB, GYPE, HSPA2, KCNJ4, KRTAP19-3, NIPSNAP3A, NIPSNAP3B, OSGIN2, PKD1, PLXDC2,
PTH1R, RGR, RNF185, RNF40, RPP21, SLC4A8, SNAPC5, SNRNP200, UMPS, VAV2, ZBTB33

Study: PMC3470785
